# carnitine transmembrane transport

Organism: Mus musculus
Source: Gene Ontology annotations
Aspect: biological process
Evidence codes: IBA biological aspect of ancestor; IEA electronic annotation; IMP mutant phenotype; ISO sequence orthology; ISS sequence or structural similarity

The directed movement of carnitine across a membrane.

Genes annotated directly (6):
- Slc16a9 (solute carrier family 16 (monocarboxylic acid transporters), member 9): involved in, ISS; IEA; ISO
- Slc22a16 (solute carrier family 22 (organic cation transporter), member 16): involved in, ISS; ISO
- Slc22a21 (solute carrier family 22 (organic cation transporter), member 21): involved in, ISO
- Slc22a4 (solute carrier family 22 (organic cation transporter), member 4): involved in, IEA
- Slc22a5 (solute carrier family 22 (organic cation transporter), member 5): involved in, IMP PMID:8670273; ISO; IEA
- Slc25a20 (solute carrier family 25 (mitochondrial carnitine/acylcarnitine translocase), member 20): involved in, ISS; IBA; ISO

Further genes annotated to more specific terms (2):
Slc22a1, Slc6a14

Identifier: GO:1902603
Parent terms: is a carnitine transport; is a transmembrane transport
Child terms with annotated genes: (R)-carnitine transmembrane transport (4)
